# Norovirus Hu/GII.4/Caringbah/NSW409G/2011/AU full_polyprotein 1..1699

Organism: Homo sapiens
Source: Enrichr library Virus-Host PPI P-HIPSTer 2020
Set type: human proteins that interact, or are predicted to interact, with a virus or viral protein
Resource: http://phipster.org/

Genes (48):
- ABL1 (ABL proto-oncogene 1, non-receptor tyrosine kinase)
- APP (amyloid beta precursor protein)
- ATM (ATM serine/threonine kinase)
- B2M (beta-2-microglobulin)
- BAG3 (BAG cochaperone 3)
- BRCA1 (BRCA1 DNA repair associated)
- CBX5 (chromobox 5)
- CD8A (CD8 subunit alpha)
- CDK2 (cyclin dependent kinase 2)
- CSNK2A1 (casein kinase 2 alpha 1)
- CTNNB1 (catenin beta 1)
- CUL1 (cullin 1)
- EGFR (epidermal growth factor receptor)
- EP300 (EP300 lysine acetyltransferase)
- ESR1 (estrogen receptor 1)
- F2 (coagulation factor II, thrombin)
- FN1 (fibronectin 1)
- GRB2 (growth factor receptor bound protein 2)
- HSP90AA1 (heat shock protein 90 alpha family class A member 1)
- HSP90AB1 (heat shock protein 90 alpha family class B member 1)
- ITGA4 (integrin subunit alpha 4)
- LILRB1 (leukocyte immunoglobulin like receptor B1)
- MSN (moesin)
- NPM1 (nucleophosmin 1)
- PKM (pyruvate kinase M1/2)
- PRSS1 (serine protease 1)
- SERPINF2 (serpin family F member 2)
- SFN (stratifin)
- SQSTM1 (sequestosome 1)
- SRC (SRC proto-oncogene, non-receptor tyrosine kinase)
- STAT1 (signal transducer and activator of transcription 1)
- STAT3 (signal transducer and activator of transcription 3)
- SUMO2 (small ubiquitin like modifier 2)
- TAP2 (transporter 2, ATP binding cassette subfamily B member)
- TARS1 (threonyl-tRNA synthetase 1)
- TERF1 (telomeric repeat binding factor 1)
- TERF2 (telomeric repeat binding factor 2)
- TP53 (tumor protein p53)
- TRAF2 (TNF receptor associated factor 2)
- TRIB3 (tribbles pseudokinase 3)
- VCAM1 (vascular cell adhesion molecule 1)
- VCP (valosin containing protein)
- YWHAB (tyrosine 3-monooxygenase/tryptophan 5-monooxygenase activation protein beta)
- YWHAE (tyrosine 3-monooxygenase/tryptophan 5-monooxygenase activation protein epsilon)
- YWHAG (tyrosine 3-monooxygenase/tryptophan 5-monooxygenase activation protein gamma)
- YWHAH (tyrosine 3-monooxygenase/tryptophan 5-monooxygenase activation protein eta)
- YWHAQ (tyrosine 3-monooxygenase/tryptophan 5-monooxygenase activation protein theta)
- YWHAZ (tyrosine 3-monooxygenase/tryptophan 5-monooxygenase activation protein zeta)
